Phenotype: forebrain cell migration
Species: Danio rerio
Database: ZFIN single-gene phenotypes, by affected structure or process
Description: The orderly movement of a cell from one site to another at least one of which is located in the forebrain.
Identifier: GO:0021885
Parent terms: is a cell migration; part of forebrain development
Child terms with annotated genes: cell migration in diencephalon (2)
Aspect: biological process

Genes whose perturbation gives this phenotype (1):
- alcamb (activated leukocyte cell adhesion molecule b): (delayed) WIK/AB + MO1-alcamb ZDB-PUB-091221-5

Further genes annotated to more specific terms (2):
axin1 tbx2b
